Organism: Caenorhabditis elegans
Source: WormEnrichr library GO Molecular Function GeneRIF
Set type: genes linked to the term through PubMed papers that mention both

Genes (42):
adr-1, adr-2, alg-1, alg-2, asd-1, asd-2, cdc-42, csr-1, drh-1, elt-6, emb-4, exc-7, fbf-1, fbf-2, fox-1, hnd-1, hrpr-1, let-7, lin-26, lin-28, lin-39, mec-8, mex-3, mog-2, nfyb-1,
nfyc-1, nrde-1, nrde-2, nrde-3, prp-17, rbd-1, sfa-1, skn-1, smu-1, smu-2, ssup-72, sup-12, tbx-2, tsn-1, ubc-9, unc-32, unc-75

Gene set: pre-mRNA binding (GO:0036002)
